Organism: Homo sapiens
Source: Orphanet rare diseases and associated genes

Associated genes (1):
- ARPC4 (actin related protein 2/3 complex subunit 4): disease-causing germline mutation(s), PMID:35047857

Disease: Motor delay-microcephaly-speech impairment-ocular abnormalities syndrome
Identifier: ORPHA:662762
Parent terms: is a Syndrome with microcephaly as a major feature; is a Multiple congenital anomalies/dysmorphic syndrome-intellectual disability; is a Genetic multiple congenital anomalies/dysmorphic syndrome-intellectual disability
